Gene list: one cell arrest early emb WBPhenotype:0000040
Species: Caenorhabditis elegans
Database: WormEnrichr library Phenotypes WormBase 2018
Set type: genes associated with a phenotype

Genes (59):
- air-2 (Aurora/IPL1-related protein kinase 2)
- atad-3 (ATPase family AAA domain-containing protein 3)
- bir-1 (Chromosomal passenger complex protein bir-1)
- cal-6 (pseudo)
- cdc-26 (Anaphase-promoting complex subunit CDC26)
- cdk-1 (Cyclin-dependent kinase 1)
- cul-2 (Cullin-2)
- cul-3 (Cullin family profile domain-containing protein;Cullin neddylation domain-containing protein;Cullin-3)
- cye-1 (G1/S-specific cyclin-E)
- dli-1 (Dynein light intermediate chain)
- emb-1 (Anaphase-promoting complex subunit emb-1)
- emb-27 (Cell division cycle protein 16 homolog)
- emb-30 (Abnormal embryogenesis protein 30)
- F54C8.1 (putative 3-hydroxyacyl-CoA dehydrogenase F54C8.1)
- fbxa-6 (F-box domain-containing protein)
- fzy-1 (WD repeat-containing protein fzy-1)
- gfat-2 (glutamine--fructose-6-phosphate transaminase (isomerizing))
- ify-1 (Securin-like protein)
- K10D2.5 (uncharacterized protein)
- klp-15 (Kinesin motor domain-containing protein)
- klp-16 (Kinesin motor domain-containing protein)
- klp-17 (Kinesin motor domain-containing protein)
- klp-3 (Kinesin-like protein;Kinesin-like protein klp-3)
- let-70 (Ubiquitin-conjugating enzyme E2 2)
- mat-1 (Cell division cycle protein 27 homolog)
- mat-3 (Cell division cycle protein 23 homolog)
- memi-3 (MEiosis-to-MItosis transition associated)
- npr-30 (G-protein coupled receptors family 1 profile domain-containing protein)
- pas-3 (Proteasome subunit alpha type-4)
- pas-4 (Proteasome subunit alpha type-7)
- pas-5 (Proteasome subunit alpha type-5)
- pbs-4 (Proteasome subunit beta type-2)
- pbs-5 (Proteasome subunit pbs-5)
- pbs-7 (Proteasome subunit beta)
- perm-1 (Epimerase domain-containing protein)
- plk-1 (Serine/threonine-protein kinase plk-1)
- rbx-1 (RING-box protein 1)
- rfc-3 (Replication factor C subunit 3)
- rpn-1 (26S proteasome non-ATPase regulatory subunit 2)
- rpn-2 (26S proteasome non-ATPase regulatory subunit 1)
- rpn-3 (26S proteasome non-ATPase regulatory subunit 3)
- rpn-6.1 (putative 26S proteasome regulatory subunit rpn-6.1)
- rpn-7 (26S proteasome non-ATPase regulatory subunit 6)
- rpn-8 (26S proteasome non-ATPase regulatory subunit 7)
- rpt-2 (putative 26S proteasome regulatory subunit 4)
- rpt-5 (26S protease regulatory subunit 6A)
- rpt-6 (26S proteasome regulatory subunit 8)
- sep-1 (Separin homolog sep-1)
- spg-7 (AFG3-like protein spg-7)
- sqv-1 (UDP-glucuronate decarboxylase)
- sqv-2 (Beta-1,3-galactosyltransferase sqv-2)
- sqv-3 (Xylosylprotein 4-beta-galactosyltransferase)
- sqv-4 (UDP-glucose 6-dehydrogenase)
- sqv-5 (Chondroitin sulfate synthase sqv-5;Hexosyltransferase)
- sqv-6 (Xylosyltransferase sqv-6;protein xylosyltransferase)
- sqv-7 (UDP-sugar transporter sqv-7)
- sqv-8 (Galactosylgalactosylxylosylprotein 3-beta-glucuronosyltransferase sqv-8)
- ubc-12 (NEDD8-conjugating enzyme ubc-12)
- use-1 (Vesicle transport protein USE1)
